# female-restricted syndromic X-linked intellectual disability 99

Organism: Danio rerio
Source: Alliance of Genome Resources disease annotations
Evidence codes: IEA electronic annotation

A syndromic X-linked intellectual disability characterized by delayed psychomotor development, mild to moderate intellectual disability, and a wide range of additional congenital anomalies that has material basis in heterozygous mutation in the USP9X gene on chromosome Xp11.4.

Associated genes (1):
- usp9 (ubiquitin specific peptidase 9): implicated via orthology, IEA based on USP9X (Hsa)

Identifier: DOID:0112025
Synonyms: MRXS99F; syndromic X-linked intellectual developmental disorder 99, female-restricted; syndromic X-linked mental retardation 99, female-restricted; X-linked female restricted facial dysmorphism-short stature-choanal atresia-intellectual disability
Parent terms: is a syndromic X-linked intellectual disability; is a X-linked dominant disease
